Gene set: Lactate/malate dehydrogenase, C-terminal
Species: Homo sapiens
Database: Harmonizome dataset InterPro Predicted Protein Domain Annotations
Link: https://www.ebi.ac.uk/interpro/entry/IPR022383
Set type: protein domain
Association: protein-protein domain associations by sequence similarity to domain signatures
Measurement: association by computational motif search

Genes (9):
- LDHAL6B (lactate dehydrogenase A like 6B)
- MDH1B (malate dehydrogenase 1B)
- LDHA (lactate dehydrogenase A)
- MDH1 (malate dehydrogenase 1)
- MDH2 (malate dehydrogenase 2)
- LDHC (lactate dehydrogenase C)
- UEVLD (UEV and lactate/malate dehyrogenase domains)
- LDHB (lactate dehydrogenase B)
- LDHAL6A (lactate dehydrogenase A like 6A)
